leiomyomatosis
Danio rerio, Alliance of Genome Resources disease annotations

A leiomyoma that is multiple and diffuse.

Identifier: DOID:5138
Synonyms: leiomyomatoses
Parent terms: is a leiomyoma
Evidence codes: IEA electronic annotation

Associated genes (3):
- cd44a (CD44 molecule (IN blood group) a): marker via orthology, IEA based on CD44 (Hsa)
- cd44b (CD44 molecule (IN blood group) b): marker via orthology, IEA based on CD44 (Hsa)
- fh (fumarate hydratase): implicated via orthology, IEA based on FH (Hsa), FUM1 (Sce)
